GO term: regulation of potassium ion transport
Species: Macaca mulatta
Database: Gene Ontology annotations
Description: Any process that modulates the frequency, rate or extent of the directed movement of potassium ions (K+) into, out of or within a cell, or between cells, by means of some agent such as a transporter or pore.
Identifier: GO:0043266
Synonyms: regulation of K+ transport; regulation of potassium transport
Parent terms: is a regulation of metal ion transport
Regulates: regulates potassium ion transport
Child terms with annotated genes: negative regulation of potassium ion transport (9); positive regulation of potassium ion transport (20); regulation of potassium ion transmembrane transport (39)
Aspect: biological process
Evidence codes: IEA electronic annotation

Genes annotated directly (3):
- DLG1 (discs large MAGUK scaffold protein 1): involved in, IEA
- KCNG3 (potassium voltage-gated channel modifier subfamily G member 3): involved in, IEA
- KCNG4 (potassium voltage-gated channel modifier subfamily G member 4): involved in, IEA

Further genes annotated to more specific terms (41):
- ACTN2 (actinin alpha 2)
- AKAP6 (A-kinase anchoring protein 6)
- AMIGO1 (adhesion molecule with Ig like domain 1)
- ATP1B1 (ATPase Na+/K+ transporting subunit beta 1)
- ATP1B2 (ATPase Na+/K+ transporting subunit beta 2)
- ATP1B3 (ATPase Na+/K+ transporting subunit beta 3)
- CACNA1D (calcium voltage-gated channel subunit alpha1 D)
- CASQ2 (calsequestrin 2)
- DPP10 (dipeptidyl peptidase like 10)
- DPP6 (dipeptidyl peptidase like 6)
- FHL1 (four and a half LIM domains 1)
- FLNA (filamin A)
- GNB2 (G protein subunit beta 2)
- KCNAB2 (potassium voltage-gated channel subfamily A regulatory beta subunit 2)
- KCNE3 (potassium voltage-gated channel subfamily E regulatory subunit 3)
- KCNE5 (potassium voltage-gated channel subfamily E regulatory subunit 5)
- KCNH2 (potassium voltage-gated channel subfamily H member 2)
- KCNIP1 (potassium voltage-gated channel interacting protein 1)
- KCNIP2 (potassium voltage-gated channel interacting protein 2)
- KCNIP3 (potassium voltage-gated channel interacting protein 3)
- KCNIP4 (potassium voltage-gated channel interacting protein 4)
- KCNQ1 (potassium voltage-gated channel subfamily Q member 1)
- KCNS1 (potassium voltage-gated channel modifier subfamily S member 1)
- KCNS2 (potassium voltage-gated channel modifier subfamily S member 2)
- KIF5B (kinesin family member 5B)
- LOC114669762
- MRPS6 (mitochondrial ribosomal protein S6)
- NEDD4 (NEDD4 E3 ubiquitin protein ligase)
- NEDD4L (NEDD4 like E3 ubiquitin protein ligase)
- NPPA (natriuretic peptide A)
- OXSR1 (oxidative stress responsive kinase 1)
- PTK2B (protein tyrosine kinase 2 beta)
- STK39 (serine/threonine kinase 39)
- TRAPPC1 (trafficking protein particle complex subunit 1)
- TREM2 (triggering receptor expressed on myeloid cells 2)
- WNK1 (WNK lysine deficient protein kinase 1)
- WNK2 (WNK lysine deficient protein kinase 2)
- WNK3 (WNK lysine deficient protein kinase 3)
- WNK4 (WNK lysine deficient protein kinase 4)
- WWP2 (WW domain containing E3 ubiquitin protein ligase 2)
- YWHAE (tyrosine 3-monooxygenase/tryptophan 5-monooxygenase activation protein epsilon)
